# triokinase activity

Organism: Bos taurus
Source: Gene Ontology annotations
Aspect: molecular function
Evidence codes: IEA electronic annotation

Catalysis of the reaction: D-glyceraldehyde + ATP = D-glyceraldehyde 3-phosphate + ADP + 2 H+.

Genes annotated directly (1):
- TKFC (triokinase and FMN cyclase): enables, IEA

Identifier: GO:0050354
Parent terms: is a kinase activity; is a phosphotransferase activity, alcohol group as acceptor
